GO term: negative regulation of adenylate cyclase-activating adrenergic receptor signaling pathway
Species: Bos taurus
Database: Gene Ontology annotations
Description: Any process that stops, prevents, or reduces the frequency, rate or extent of an adenylate cyclase-activating adrenergic receptor protein signaling pathway activity. An adrenergic receptor signaling pathway is the series of molecular signals generated as a consequence of an adrenergic receptor binding to one of its physiological ligands.
Identifier: GO:0071878
Synonyms: negative regulation of adrenergic receptor signaling pathway; negative regulation of adrenergic receptor signalling pathway
Parent terms: is a negative regulation of adenylate cyclase-activating G protein-coupled receptor signaling pathway
Regulates: negatively regulates adenylate cyclase-activating adrenergic receptor signaling pathway
Aspect: biological process
Evidence codes: IBA biological aspect of ancestor; IEA electronic annotation

Genes annotated directly (2):
- CRTC3 (CREB regulated transcription coactivator 3): involved in, IBA
- ATP2B4 (ATPase plasma membrane Ca2+ transporting 4): involved in, IEA
